# BcDNA:LD28680 (uncharacterized protein)

Organism: Drosophila melanogaster
Source: TFLink, small- and large-scale evidence

Targets (1):
TkR86C
